Disease: adult-onset Still's disease
Species: Xenopus laevis
Database: Alliance of Genome Resources disease annotations
Description: A rheumatoid arthritis that is characterized by high fevers, rash, sore throat and joint pain.
Identifier: DOID:14256
Synonyms: adult-onset Still disease; adult-onset Stills disease
Parent terms: is a rheumatoid arthritis
Evidence codes: IEA electronic annotation

Associated genes (4):
- vegfa.L (vascular endothelial growth factor A L homeolog): marker via orthology, IEA based on VEGFA (Hsa)
- hgf.L (hepatocyte growth factor L homeolog): marker via orthology, IEA based on HGF (Hsa)
- hgf.S (hepatocyte growth factor S homeolog): marker via orthology, IEA based on HGF (Hsa)
- vegfa.S (vascular endothelial growth factor A S homeolog): marker via orthology, IEA based on VEGFA (Hsa)
